T Agonist (id:580)
Homo sapiens, Enrichr library HuBMAP ASCT plus B augmented w RNAseq Coexpression

Set type: marker genes of a cell type
Resource: https://hubmapconsortium.github.io/ccf-asct-reporter/

Genes (106):
- ADAM19 (ADAM metallopeptidase domain 19)
- APOBEC3C (apolipoprotein B mRNA editing enzyme catalytic subunit 3C)
- ARL4C (ARF like GTPase 4C)
- ARL6IP5 (ARF like GTPase 6 interacting protein 5)
- ARPC2 (actin related protein 2/3 complex subunit 2)
- ARPC4 (actin related protein 2/3 complex subunit 4)
- B2M (beta-2-microglobulin)
- BACH2 (BACH transcriptional regulator 2)
- BCL2A1 (BCL2 related protein A1)
- CAP1 (cyclase associated actin cytoskeleton regulatory protein 1)
- CAPZB (capping actin protein of muscle Z-line subunit beta)
- CARD16 (caspase recruitment domain family member 16)
- CD2 (CD2 molecule)
- CD7 (CD7 molecule)
- CHST2 (carbohydrate sulfotransferase 2)
- CMTM3 (CKLF like MARVEL transmembrane domain containing 3)
- COTL1 (coactosin like F-actin binding protein 1)
- DHRS3 (dehydrogenase/reductase 3)
- EMP3 (epithelial membrane protein 3 (MAM blood group))
- EPSTI1 (epithelial stromal interaction 1)
- ETS1 (ETS proto-oncogene 1, transcription factor)
- FXYD5 (FXYD domain containing ion transport regulator 5)
- FYN (FYN proto-oncogene, Src family tyrosine kinase)
- GIMAP4 (GTPase, IMAP family member 4)
- GIMAP7 (GTPase, IMAP family member 7)
- GLIPR1 (GLI pathogenesis related 1)
- GLIPR2 (GLI pathogenesis related 2)
- GNAI2 (G protein subunit alpha i2)
- GNG2 (G protein subunit gamma 2)
- GPSM3 (G protein signaling modulator 3)
- GYPC (glycophorin C (Gerbich blood group))
- GZMB (granzyme B)
- GZMH (granzyme H)
- GZMK (granzyme K)
- GZMM (granzyme M)
- HAPLN3 (hyaluronan and proteoglycan link protein 3)
- HCST (hematopoietic cell signal transducer)
- HLA-E (major histocompatibility complex, class I, E)
- IFI16 (interferon gamma inducible protein 16)
- IFI27L2 (interferon alpha inducible protein 27 like 2)
- IFITM2 (interferon induced transmembrane protein 2)
- IL7R (interleukin 7 receptor)
- LBH (LBH regulator of Wnt signaling pathway)
- LIMD2 (LIM domain containing 2)
- LY96 (lymphocyte antigen 96)
- MAGEH1 (MAGE family member H1)
- MPP1 (MAGUK p55 scaffold protein 1)
- MSN (moesin)
- NECAP2 (NECAP endocytosis associated 2)
- OST4 (oligosaccharyltransferase complex subunit 4, non-catalytic)
- PCED1B (PC-esterase domain containing 1B)
- PLEKHO1 (pleckstrin homology domain containing O1)
- PLEKHO2 (pleckstrin homology domain containing O2)
- POMC (proopiomelanocortin)
- PPM1M (protein phosphatase, Mg2+/Mn2+ dependent 1M)
- PPP1R18 (protein phosphatase 1 regulatory subunit 18)
- PRMT2 (protein arginine methyltransferase 2)
- PSMB8 (proteasome 20S subunit beta 8)
- PTGER2 (prostaglandin E receptor 2)
- RAB8B (RAB8B, member RAS oncogene family)
- RAC2 (Rac family small GTPase 2)
- RASA3 (RAS p21 protein activator 3)
- RHOG (ras homolog family member G)
- RIN3 (Ras and Rab interactor 3)
- RSU1 (Ras suppressor protein 1)
- S1PR1 (sphingosine-1-phosphate receptor 1)
- SDCBP (syndecan binding protein)
- SELPLG (selectin P ligand)
- SERPINE2 (serpin family E member 2)
- SH2D1A (SH2 domain containing 1A)
- SH3BGRL3 (SH3 domain binding glutamate rich protein like 3)
- SLC2A3 (solute carrier family 2 member 3)
- SMS (spermine synthase)
- SRGN (serglycin)
- STAT4 (signal transducer and activator of transcription 4)
- THEMIS2 (thymocyte selection associated family member 2)
- TMEM204 (transmembrane protein 204)
- TMEM50A (transmembrane protein 50A)
- TMEM71 (transmembrane protein 71)
- TMSB4X (thymosin beta 4 X-linked)
- TNFRSF1B (TNF receptor superfamily member 1B)
- TNFSF12 (TNF superfamily member 12)
- TPST2 (tyrosylprotein sulfotransferase 2)
- TRAC (T cell receptor alpha constant)
- TRAV13-1 (T cell receptor alpha variable 13-1)
- TRAV26-1 (T cell receptor alpha variable 26-1)
- TRBC1 (T cell receptor beta constant 1)
- TRBC2 (T cell receptor beta constant 2)
- TRBV10-3 (T cell receptor beta variable 10-3)
- TRBV12-4 (T cell receptor beta variable 12-4)
- TRBV18 (T cell receptor beta variable 18)
- TRBV19 (T cell receptor beta variable 19)
- TRBV2 (T cell receptor beta variable 2)
- TRBV4-1 (T cell receptor beta variable 4-1)
- TRBV5-1 (T cell receptor beta variable 5-1)
- TRBV5-4 (T cell receptor beta variable 5-4)
- TRBV7-2 (T cell receptor beta variable 7-2)
- TRBV7-9 (T cell receptor beta variable 7-9)
- TRPV2 (transient receptor potential cation channel subfamily V member 2)
- TWF2 (twinfilin actin binding protein 2)
- UBE2F (ubiquitin conjugating enzyme E2 F (putative))
- UBE2L6 (ubiquitin conjugating enzyme E2 L6)
- UPP1 (uridine phosphorylase 1)
- VAMP5 (vesicle associated membrane protein 5)
- WIPF1 (WAS/WASL interacting protein family member 1)
- YPEL5 (yippee like 5)
